pseudohermaphroditism
Mus musculus (genes given as human orthologs), Harmonizome dataset MPO Gene-Phenotype Associations

Link: http://www.informatics.jax.org/searches/Phat.cgi?id=MP:0002787
Set type: phenotype
Association: gene-phenotype associations from phenotyping studies of knockout mice
Measurement: association by various assays depending on phenotype

Genes (8):
AMH, AMHR2, AR, DHH, EDA, FKBP4, RSPO1, STAR
